MLST8 (Homo sapiens): relations recorded in curated interaction databases

MLST8 interacts with A2M (IntAct/BioGRID) [PMID 21163940]; ACAT2 (IntAct/BioGRID) [PMID 26186194, 28514442]; ANKRD49 (BioGRID) [PMID 33961781]; APEX1 (BioGRID) [PMID 28986522]; APPL2 (IntAct/BioGRID) [PMID 25814554]; ATN1 (IntAct) [PMID 32814053]; ATXN1 (IntAct/BioGRID) [PMID 23275563]; BAG3 (BioGRID) [PMID 33961781]; BAG5 (BioGRID) [PMID 33961781]; BCAR1 (BioGRID) [PMID 33001583]; CASP6 (IntAct) [PMID 32814053]; CCDC167 (BioGRID) [PMID 33961781]; CCT2 (IntAct/BioGRID) [PMID 20562859, 26186194, 28514442, 33961781]; CCT3 (IntAct/BioGRID) [PMID 28514442, 33961781]; CCT4 (BioGRID) [PMID 33961781]; CCT5 (BioGRID) [PMID 33961781]; CCT6A (BioGRID) [PMID 33961781]; CCT6B (IntAct/BioGRID) [PMID 26186194, 28514442, 33961781]; CCT7 (IntAct/BioGRID) [PMID 26186194, 28514442, 33961781]; CCT8 (BioGRID) [PMID 33961781]; CD40 (BioGRID) [PMID 33961781]; CDK1 (BioGRID) [PMID 34741373]; CDK2 (BioGRID) [PMID 34741373]; CHAT (IntAct) [PMID 32814053]; CLMP (IntAct/BioGRID) [PMID 28514442, 33961781].
MLST8 interacts with COPB2 (BioGRID) [PMID 35271311]; CYB5B (BioGRID) [PMID 33961781]; CYCS (IntAct) [PMID 32814053]; DEPTOR (IntAct/BioGRID) [PMID 19446321, 22017875]; DYNC2I1 (BioGRID) [PMID 26186194]; EGLN3 (BioGRID) [PMID 26972000]; EIF4EBP1 (BioGRID) [PMID 18955708]; EP300 (BioGRID) [PMID 33742100]; ETV3 (BioGRID) [PMID 26186194, 33961781]; FBXW7 (BioGRID) [PMID 34741373]; FGFR3 (IntAct) [PMID 32814053]; FKBP8 (BioGRID) [PMID 17991864]; FOXF2 (IntAct/BioGRID) [PMID 26186194, 28514442]; FPR1 (BioGRID) [PMID 33961781]; GPR182 (BioGRID) [PMID 33961781]; GRIN2C (IntAct) [PMID 32814053]; GSN (IntAct) [PMID 32814053]; HELZ (BioGRID) [PMID 33961781]; HMOX2 (IntAct) [PMID 32814053]; HSPA1A (BioGRID) [PMID 33961781]; HSPA1B (BioGRID) [PMID 33961781]; HSPA2 (BioGRID) [PMID 33961781]; HSPA6 (BioGRID) [PMID 33961781]; HSPA7 (BioGRID) [PMID 33961781]; HSPA8 (BioGRID) [PMID 33961781].
MLST8 interacts with HSPB1 (IntAct) [PMID 32814053]; ILVBL (BioGRID) [PMID 33961781]; KDELR2 (BioGRID) [PMID 33961781]; KEAP1 (BioGRID) [PMID 26186194]; KIF11 (IntAct/BioGRID) [PMID 26496610]; KIF1B (IntAct) [PMID 32814053]; KLK6 (IntAct) [PMID 32814053]; KRT85 (IntAct/BioGRID) [PMID 20562859]; LAMP2 (IntAct) [PMID 32814053]; LARP1 (BioGRID) [PMID 25940091]; LCOR (IntAct) [PMID 35914814]; LNPK (BioGRID) [PMID 32433973]; LYPLA2 (IntAct/BioGRID) [PMID 26186194, 28514442]; MAPKAP1 (IntAct/BioGRID) [PMID 17461779, 28489822, 29567957]; MCAM (BioGRID) [PMID 31665642]; MELK (IntAct/BioGRID) [PMID 26186194, 28514442]; MOV10 (BioGRID) [PMID 22658674]; MPZL1 (BioGRID) [PMID 33961781]; MTMR3 (IntAct/BioGRID) [PMID 26787466]; MTOR (IntAct/DIP/BioGRID/HPRD) [PMID 12408816, 12718876, 12719976, 15066126, 15459249, 16183647 and 22 more]; NBR1 (BioGRID) [PMID 33545068]; NPTN (BioGRID) [PMID 33961781]; NUDC (IntAct) [PMID 25036637]; NUMB (BioGRID) [PMID 35017646]; NXF1 (BioGRID) [PMID 22658674].
MLST8 interacts with OTUD7B (BioGRID) [PMID 28489822]; PDCL3 (BioGRID) [PMID 33961781]; PFDN5 (BioGRID) [PMID 26186194]; PLEKHA4 (BioGRID) [PMID 31091453]; PLEKHM1 (IntAct/BioGRID) [PMID 33452816]; PRAME (IntAct/BioGRID) [PMID 26186194, 28514442]; PRMT1 (IntAct/BioGRID) [PMID 23455924]; PRPF40A (IntAct) [PMID 32814053]; PRR5 (IntAct/BioGRID) [PMID 17461779]; PRR5L (IntAct) [PMID 17461779]; RAN (IntAct) [PMID 32814053]; RGS9 (HPRD) [PMID 12119397]; RGS9BP (HPRD) [PMID 12119397]; RHEB (BIND) [PMID 15854902]; RICTOR (IntAct/BioGRID) [PMID 17461779, 17565979, 18030348, 18505677, 19299511, 21376236 and 7 more]; RPS9 (IntAct) [PMID 17461779]; RPTOR (IntAct/DIP/BioGRID/HPRD) [PMID 12408816, 12718876, 16798736, 17565979, 18030348, 19299511 and 8 more]; RUVBL1 (BioGRID) [PMID 33961781]; SAV1 (BioGRID) [PMID 33961781]; SCN2B (BioGRID) [PMID 33961781]; SERP2 (BioGRID) [PMID 33961781]; SETX (BioGRID) [PMID 26186194]; SLC30A4 (IntAct/BioGRID) [PMID 28514442]; SLC38A7 (BioGRID) [PMID 35561222]; SQSTM1 (BioGRID) [PMID 21981924].
MLST8 interacts with STAT1 (BioGRID) [PMID 19553685]; STUB1 (BioGRID) [PMID 33961781]; SUZ12 (BioGRID) [PMID 24457600]; TCF7L2 (BioGRID) [PMID 33961781]; TCP1 (BioGRID) [PMID 33961781]; THADA (IntAct/BioGRID) [PMID 27173435]; TRAPPC2L (BioGRID) [PMID 33961781]; TRIM25 (BioGRID) [PMID 29117863]; TRIM67 (BioGRID) [PMID 36215168]; TRMT2A (BioGRID) [PMID 33961781]; TUBA1A (BioGRID) [PMID 26186194, 33961781]; TUBA4A (IntAct/BioGRID) [PMID 28514442]; ULK1 (BioGRID) [PMID 21460630]; USP54 (BioGRID) [PMID 26186194]; VOPP1 (BioGRID) [PMID 33961781]; WDR5 (BioGRID) [PMID 33472061]; WFS1 (IntAct) [PMID 32814053]; WIPI2 (BioGRID) [PMID 30340022]; XPO1 (BioGRID) [PMID 26673895]; XPO4 (IntAct/BioGRID) [PMID 27173435]; XPO6 (IntAct/BioGRID) [PMID 27173435]; XXYLT1 (BioGRID) [PMID 33961781]; ZNF609 (BioGRID) [PMID 33961781]; ZNRF2 (BioGRID) [PMID 27244671]; ZUP1 (BioGRID) [PMID 29576527].
MLST8 is in a complex with MAPKAP1 (IntAct/CORUM) [PMID 14681455, 15268862, 17043309, 17461779, 19143635, 22500797 and 2 more]; MTOR (IntAct/CORUM) [PMID 12718876, 14681455, 15268862, 15467718, 15718470, 17041623 and 15 more]; PRR5 (IntAct) [PMID 14681455, 15268862, 17461779, 22500797, 29424687, 29567957]; RICTOR (IntAct/CORUM) [PMID 14681455, 15268862, 15467718, 15718470, 17043309, 17461779 and 4 more]; RPTOR (IntAct/CORUM) [PMID 12718876, 14681455, 15268862, 15467718, 15718470, 17041623 and 12 more].